Organism: Homo sapiens
Source: GenCC gene-disease validity submissions

Genes (10):
- KCTD7 (potassium channel tetramerization domain containing 7): definitive (autosomal recessive, ClinGen) PMID:17455289 PMID:22693283
- PRICKLE1 (prickle planar cell polarity protein 1): limited (autosomal recessive, ClinGen) PMID:12874125 PMID:15634728
- C9orf72 (C9orf72-SMCR8 complex subunit): limited (autosomal dominant, Ambry Genetics)
- KCNC1 (potassium voltage-gated channel subfamily C member 1): definitive (autosomal dominant, ClinGen) PMID:9777733 PMID:25401298
- SCARB2 (scavenger receptor class B member 2): definitive (autosomal recessive, ClinGen) PMID:18022370 PMID:18308289; strong (autosomal recessive, PanelApp Australia) PMID:18022370 PMID:18308289
- GOSR2 (golgi SNAP receptor complex member 2): definitive (autosomal recessive, ClinGen) PMID:21549339 PMID:23449775
- SERPINI1 (serpin family I member 1): definitive (autosomal dominant, ClinGen) PMID:10517635 PMID:11138927
- NUS1 (NUS1 dehydrodolichyl diphosphate synthase subunit): definitive (autosomal dominant, ClinGen) PMID:29100083 PMID:31656175; strong (autosomal dominant, PanelApp Australia) PMID:25066056 PMID:29100083
- SEMA6B (semaphorin 6B): definitive (autosomal dominant, ClinGen) PMID:32169168 PMID:34017830
- CERS1 (ceramide synthase 1): moderate (autosomal recessive, ClinGen) PMID:21625621 PMID:23074226

Disease: progressive myoclonus epilepsy
Identifier: MONDO:0020074
